Phenotype: absent parietal endoderm
Species: Mus musculus
Database: Mouse Genome Informatics, Mammalian Phenotype annotations of single-gene genotypes
Description: absence of the primitive endoderm-derived tissue that lines the luminal surface of the mural trophectoderm
Identifier: MP:0012162
Parent terms: is a abnormal parietal endoderm morphology

Genes whose perturbation gives this phenotype (1):
- Hnf1b (HNF1 homeobox B): Hnf1b<tm1Sce>/Hnf1b<tm1Sce> PMID:10518496
